acetylputrescine deacetylase activity
Danio rerio, Gene Ontology annotations

Catalysis of the reaction: N-acetylputrescine + H2O = acetate + putrescine.

Identifier: GO:0047609
Parent terms: is a hydrolase activity, acting on carbon-nitrogen (but not peptide) bonds, in linear amides; is a deacetylase activity
Aspect: molecular function
Evidence codes: EXP inferred from experiment; IEA electronic annotation

Genes annotated directly (1):
- hdac10 (histone deacetylase 10): enables, EXP PMID:28516954; IEA
